microRNA set: maturation of LSU-rRNA (GO:0000470)
Species: Homo sapiens
Database: miEAA, GO Annotations indirect mature

microRNAs (110):
hsa-miR-10a-3p, hsa-miR-488-3p, hsa-miR-488-5p, hsa-miR-3662, hsa-miR-889-5p, hsa-miR-208b-5p, hsa-miR-4429, hsa-miR-320b, hsa-miR-3680-5p, hsa-miR-26a-5p, hsa-miR-4659b-3p, hsa-miR-371a-3p, hsa-miR-6754-3p, hsa-miR-483-3p, hsa-miR-331-3p, hsa-miR-6794-3p, hsa-miR-4433a-3p, hsa-miR-320d, hsa-miR-10a-5p, hsa-miR-615-3p, hsa-miR-2681-5p, hsa-miR-4465, hsa-miR-216b-5p, hsa-miR-8073, hsa-miR-24-3p,
hsa-miR-1279, hsa-miR-4317, hsa-miR-515-3p, hsa-miR-1297, hsa-miR-6864-3p, hsa-miR-30a-5p, hsa-miR-20b-5p, hsa-miR-296-3p, hsa-miR-6515-3p, hsa-miR-100-5p, hsa-miR-6875-3p, hsa-miR-548an, hsa-miR-3667-3p, hsa-miR-320a-3p, hsa-miR-320c, hsa-miR-93-5p, hsa-miR-525-5p, hsa-miR-744-5p, hsa-miR-17-5p, hsa-miR-1301-3p, hsa-miR-6888-5p, hsa-miR-4786-5p, hsa-miR-6507-5p, hsa-miR-135a-5p, hsa-miR-3180-5p,
hsa-miR-26b-5p, hsa-miR-412-3p, hsa-miR-4771, hsa-miR-4687-3p, hsa-miR-6730-5p, hsa-miR-573, hsa-miR-101-3p, hsa-miR-3166, hsa-miR-15a-5p, hsa-miR-5681a, hsa-miR-3678-3p, hsa-miR-4777-3p, hsa-miR-6502-3p, hsa-miR-371b-3p, hsa-miR-3140-3p, hsa-miR-6837-3p, hsa-miR-3672, hsa-miR-505-3p, hsa-miR-3160-5p, hsa-miR-3124-3p, hsa-miR-3616-5p, hsa-miR-935, hsa-miR-5579-3p, hsa-miR-519d-5p, hsa-miR-769-5p,
hsa-miR-5697, hsa-miR-508-5p, hsa-miR-4793-5p, hsa-miR-208a-5p, hsa-miR-7154-5p, hsa-miR-1236-3p, hsa-miR-5700, hsa-miR-484, hsa-miR-342-3p, hsa-miR-4480, hsa-let-7b-5p, hsa-miR-4659a-3p, hsa-miR-1226-3p, hsa-miR-124-3p, hsa-miR-520a-5p, hsa-miR-5186, hsa-miR-135b-5p, hsa-miR-155-5p, hsa-miR-7974, hsa-miR-1273h-3p, hsa-miR-16-5p, hsa-miR-361-5p, hsa-miR-92a-3p, hsa-miR-20a-5p, hsa-miR-6740-5p,
hsa-miR-33b-3p, hsa-miR-6868-3p, hsa-miR-519e-3p, hsa-miR-221-5p, hsa-miR-128-3p, hsa-miR-222-3p, hsa-miR-4768-3p, hsa-miR-519d-3p, hsa-miR-433-3p, hsa-miR-106b-5p
